PQBP1 (polyglutamine binding protein 1)
Homo sapiens, RegNetwork

Targets (12):
- TXNL4A (thioredoxin like 4A)
- RCVRN (recoverin)
- POLR2A (RNA polymerase II subunit A)
- RAB8A (RAB8A, member RAS oncogene family)
- ERG28 (ergosterol biosynthesis 28 homolog)
- ATXN1 (ataxin 1)
- MED31 (mediator complex subunit 31)
- EEF1A1 (eukaryotic translation elongation factor 1 alpha 1)
- CLTB (clathrin light chain B)
- WBP11 (WW domain binding protein 11)
- LRIF1 (ligand dependent nuclear receptor interacting factor 1)
- POU3F2 (POU class 3 homeobox 2)
